Organism: Salmonella enterica Typhimurium LT2
Source: iModulonDB, dataset core
Method: independent component analysis of an RNA expression compendium
Expression variance explained: 0.67%

Member genes:
- fhuB (STM0194): hydroxamate-dependent iron uptake [Inorganic ion transport and metabolism]
- entD (STM0584): enterochelin synthetase, component D (phoshpantetheinyltransferase) [Coenzyme transport and metabolism]
- fepA (STM0585): outer membrane porin, receptor for ferric enterobactin (enterochelin) and colicins B and D [Cell wall/membrane/envelope biogenesis]
- fes (STM0586): enterochelin esterase [Inorganic ion transport and metabolism]
- ybdZ (STM0587): putative cytoplasmic protein [Function unknown]
- entF (STM0588): enterobactin synthetase, component F (nonribosomal peptide synthetase) [Secondary metabolites biosynthesis, transport, and catabolism]
- fepC (STM0590): enterobactin transporter [Coenzyme transport and metabolism]
- ybdA (STM0593): putative POT family transport protein [Amino acid transport and metabolism]
- entC (STM0595): isochorismate synthetase, enterochelin biosynthesis [Coenzyme transport and metabolism]
- entE (STM0596): 2,3-dihydroxybenzoate-AMP ligase [Secondary metabolites biosynthesis, transport, and catabolism]
- entB (STM0597): 2,3-dihydro-2,3-dihydroxybenzoate synthetase, isochorismatase [Secondary metabolites biosynthesis, transport, and catabolism]
- entA (STM0598): 2,3-dihydro-2,3-dihydroxybenzoate dehydrogenase [Lipid transport and metabolism]
- ybdB (STM0599): putative protein PaaI, possibly involved in aromatic compounds catabolism [Secondary metabolites biosynthesis, transport, and catabolism]
- fhuE (STM1204): outer membrane receptor for Fe(III)-coprogen [Inorganic ion transport and metabolism]
- cirA (STM2199): outer membrane porin [Inorganic ion transport and metabolism]

iModulon: fur-2 iModulon
Regulator: fur
Category: Uncharacterized
Overlap with the known regulon: precision 10%, recall 93%
